TAS2R39 (Homo sapiens): relations recorded in curated interaction databases

TAS2R39 interacts with PTBP3 (BioGRID) [PMID 33961781].